high-density lipoprotein particle receptor activity
Canis lupus familiaris, Gene Ontology annotations

Combining with a high-density lipoprotein particle and delivering the high-density lipoprotein into the cell via endocytosis.

Identifier: GO:0070506
Synonyms: HDL receptor; high-density lipoprotein receptor activity
Parent terms: is a lipoprotein particle receptor activity
Aspect: molecular function
Evidence codes: IBA biological aspect of ancestor; IEA electronic annotation

Genes annotated directly (1):
- ILDR1 (immunoglobulin like domain containing receptor 1): enables, IBA; IEA
